Organism: Mus musculus
Source: Gene Ontology annotations
Aspect: cellular component
Evidence codes: IBA biological aspect of ancestor; IEA electronic annotation; ISO sequence orthology; ISS sequence or structural similarity

Genes annotated directly (6):
- Htatsf1 (HIV TAT specific factor 1): part of, ISS; IBA; IEA; ISO
- Phf5a (PHD finger protein 5A): part of, IEA; ISO
- Sf3a2 (splicing factor 3a, subunit 2): part of, ISO
- Sf3a3 (splicing factor 3a, subunit 3): part of, IEA; ISO
- Sf3b2 (splicing factor 3b, subunit 2): located in, ISS | part of, ISS; IBA; IEA; ISO
- Sf3b6 (splicing factor 3B, subunit 6): part of, IEA; ISO

Genes annotated directly: part of, ISS; IEA; ISO (9):
Snrpb, Snrpd3, Sf3a1, Sf3b4, Snrpd2, Snrpa1, Sf3b3, Sf3b5, Snrpb2

Genes annotated directly: part of, IBA (8):
Bud13, Ccdc12, Cwc22, Cwc22rt3, Cwc25, Mfap1a, Mfap1b, Yju2b

Genes annotated directly: part of, ISS; ISO (6):
Snrpe, Snrpf, Snrpg, Sf3b1, Ddx46, Snrpd1

Further genes annotated to more specific terms (87):
Lsm3, Eif4a3, Txnl4a, Snrnp40, Gcfc2, Rbm8a, Lsm8, Sart1, Casc3, Rbmx2, Ik, Kin, Ppil1, Snw1, Nkap, Magoh, Cwc15, Srrm1, Isy1, Smu1, Snip1, Rbm22, Luc7l3, Prpf8, Zmat2,
Cwc27, Lsm4, Ppil4, Crnkl1, Eif4a3l1, Cdc5lrt9, Snrpc, Cdc5l, Cdc5lrt8, Dhx8, Prpf31, Ppwd1, Prkrip1, Eif4a3l2, Yju2, Rnf113a2, Lsm6, Prpf19, Prpf3, Luc7l2, Slu7, Lsm2, Xab2, Snrnp200, Rnf113a1,
Magohb, Aqr, Snrpn, Lsm5, Syf2, Wdr70, Prpf40a, Cirsr, Frg1, Dhx16, Snu13, Prpf39, Plrg1, Prpf4, Psme3ip1, Cdc40, Snrnp70, Dhx38, Lsm7, Fam32a, Wbp4, Prpf6, Srrm2, Dhx15, U2af2,
Prpf40b, Bcas2, Prpf38a, Bud31, Ddx42, Tfip11, Ppie, Cactin, Prpf18, Ppil2, Eftud2, Luc7l

GO term: U2-type spliceosomal complex
Any spliceosomal complex that forms during the splicing of a messenger RNA primary transcript to excise an intron that has canonical consensus sequences near the 5' and 3' ends.
Identifier: GO:0005684
Synonyms: major (U2-type) spliceosomal complex; major spliceosomal complex
Parent terms: is a spliceosomal complex
Child terms with annotated genes: commitment complex (5); U2-type prespliceosome (17); U2-type precatalytic spliceosome (53); U2-type catalytic step 1 spliceosome (72); U2-type catalytic step 2 spliceosome (45); U2-type post-mRNA release spliceosomal complex (3); U2-type post-spliceosomal complex (1)
